GO term: L-glutamine:phenylpyruvate transaminase activity
Species: Bos taurus
Database: Gene Ontology annotations
Description: Catalysis of the reaction: 3-phenylpyruvate + L-glutamine = 2-oxoglutaramate + L-phenylalanine.
Identifier: GO:0047316
Synonyms: glutamine-phenylpyruvate aminotransferase activity; glutamine-phenylpyruvate transaminase activity
Parent terms: is a amino acid transaminase activity
Aspect: molecular function
Evidence codes: IEA electronic annotation

Genes annotated directly (2):
- KYAT1 (kynurenine aminotransferase 1): enables, IEA
- LOC104968656 (kynurenine--oxoglutarate transaminase 1): enables, IEA
